# L4 larva Ce (part 1 of 3)

Organism: Caenorhabditis elegans
Source: WormBase development annotations

The fourth stage larva. At 25 Centigrade, it ranges 40-49.5 hours after fertilization, 26-35.5 hours after hatch.

Genes expressed at this stage (1078):
- 21ur-1 (ncRNA): WBPaper00031962
- 21ur-5101: WBPaper00031962
- aap-1: WBPaper00005614
- abce-1: WBPaper00024370
- abf-1: WBPaper00005130
- abf-2: WBPaper00005130; WBPaper00031463
- abl-1: WBPaper00024301
- abu-14: WBPaper00045960
- acbp-1: WBPaper00038378
- acbp-3: WBPaper00038378
- ace-2: WBPaper00006040
- ace-3: WBPaper00006040
- acn-1 (Inactive angiotensin-converting enzyme-related protein): WBPaper00006295; WBPaper00026763
- acr-2: WBPaper00035548; WBPaper00037700
- acr-23: WBPaper00044071
- acr-5: WBPaper00003757
- acs-3: WBPaper00037667
- act-1: WBPaper00006218; WBPaper00035977
- act-2: WBPaper00027028
- act-4: WBPaper00001850
- act-5: WBPaper00025171
- adbp-1: WBPaper00032169
- adr-1: WBPaper00005596
- adt-2: WBPaper00038069
- aex-3: WBPaper00026926
- aex-4: WBPaper00032261
- agr-1: WBPaper00030960
- ahr-1: WBPaper00013450
- aipl-1: WBPaper00038403
- ajm-1: WBPaper00005281; WBPaper00024262
- alg-1: WBPaper00034755; WBPaper00040911; WBPaper00054758
- alg-2 (Protein argonaute-1): WBPaper00040911; WBPaper00054758
- alg-3: WBPaper00035890; WBPaper00065028
- alg-4: WBPaper00065028
- alg-5: WBPaper00051404; WBPaper00065028
- alkb-8: WBPaper00055476
- alp-1: WBPaper00026945; WBPaper00032968
- alr-1 (Homeobox ARX homolog alr-1): WBPaper00025052; WBPaper00029055; WBPaper00038207; 1 more
- aman-2: WBPaper00027768
- anc-1: WBPaper00005468
- ant-1.1: WBPaper00031899; WBPaper00033159
- ant-1.2: WBPaper00031899
- ant-1.3 (ADP/ATP translocase): WBPaper00031899
- apl-1: WBPaper00000873; WBPaper00005281; WBPaper00029072; 1 more
- app-1: WBPaper00004924
- apx-1: WBPaper00034675; WBPaper00042187
- aqp-8: WBPaper00030881
- arf-1: WBPaper00024631
- arf-5: WBPaper00024631
- arf-6: WBPaper00024631
- arg-1 (Delta-like protein): WBPaper00034675
- ari-1.1: WBPaper00027075
- asah-2: WBPaper00005230
- asb-1: WBPaper00028999
- asb-2: WBPaper00028999
- asfl-1: WBPaper00032922
- asp-1: WBPaper00004299
- ast-1: WBPaper00027206; WBPaper00029055; WBPaper00053860
- atg-13: WBPaper00005281; WBPaper00033109
- atx-2: WBPaper00004612
- atx-3 (Ataxin-3 homolog): WBPaper00029047
- avr-14: WBPaper00003954
- azyx-1: WBPaper00066009
- B0034.1: WBPaper00005281; WBPaper00013312
- B0507.1: WBPaper00033118
- bam-2: WBPaper00006123
- bar-1: WBPaper00024331
- bca-1: WBPaper00035283
- bca-2: WBPaper00035283
- bcmo-1 (Beta,beta-carotene 9',10'-oxygenase): WBPaper00034663
- bec-1 (Beclin homolog): WBPaper00026705
- bicd-1: WBPaper00037977
- bir-1: WBPaper00005345
- bli-1: WBPaper00044857; WBPaper00066195; WBPaper00066976
- bli-3: WBPaper00004841
- bli-5: WBPaper00027125
- bre-1: WBPaper00027362
- bro-1: WBPaper00030954; WBPaper00031355
- bus-12: WBPaper00037686
- bus-2: WBPaper00037686
- bus-4: WBPaper00037686
- C05G5.1: WBPaper00029055; WBPaper00038444
- C06G1.1: WBPaper00045871
- C09D4.1: WBPaper00025169
- C09F5.1 (BRICHOS domain-containing protein;BRICHOS domain-containing protein C09F5.1): WBPaper00053826
- C38H2.2: WBPaper00027670
- cacn-1: WBPaper00035978
- cah-4: WBPaper00035094; WBPaper00037599
- calu-1: WBPaper00065201
- cam-1: WBPaper00003851
- cas-1: WBPaper00041203
- casy-1: WBPaper00031647
- catp-5: WBPaper00035239
- catp-6: WBPaper00053837
- catp-7: WBPaper00053837
- cav-1: WBPaper00030848
- cbp-1: WBPaper00045253
- cbs-1: WBPaper00040626
- ccf-1 (CCR4-NOT transcription complex subunit 7): WBPaper00026675
- ccpp-1: WBPaper00040278
- cct-1: WBPaper00002985
- cdc-25.4: WBPaper00050301
- cdc-42: WBPaper00038232
- cdc-48.1: WBPaper00027630; WBPaper00035234
- cdc-48.2: WBPaper00027630
- cdd-1 (Cytidine deaminase): WBPaper00005385
- cdd-2: WBPaper00005385
- cdh-3 (Cadherin-3): WBPaper00013312
- cdh-4: WBPaper00031584
- cdl-1: WBPaper00005142
- cdr-1: WBPaper00005560
- ced-10: WBPaper00029000
- ced-3: WBPaper00029147
- ceh-13: WBPaper00005911; WBPaper00029055; WBPaper00032330; 1 more
- ceh-16: WBPaper00027076; WBPaper00034732; WBPaper00060123
- ceh-18: WBPaper00002021; WBPaper00029055; WBPaper00060123
- ceh-2: WBPaper00005973; WBPaper00013312; WBPaper00029055; 1 more
- ceh-20: WBPaper00028766; WBPaper00029055; WBPaper00060123
- ceh-22: WBPaper00002011; WBPaper00027082; WBPaper00044623
- ceh-28: WBPaper00029055; WBPaper00031358; WBPaper00060123
- ceh-30: WBPaper00031298; WBPaper00031299; WBPaper00060123
- ceh-34: WBPaper00029055; WBPaper00033137; WBPaper00060123
- ceh-36: WBPaper00006146; WBPaper00029055; WBPaper00060123
- ceh-37: WBPaper00006146; WBPaper00029055; WBPaper00060123
- ceh-38: WBPaper00003098; WBPaper00029055; WBPaper00060123
- ceh-6: WBPaper00004617; WBPaper00029055; WBPaper00060123
- ceh-60 (Homeobox protein ceh-60): WBPaper00029055; WBPaper00056550
- ceh-63: WBPaper00029055; WBPaper00040555; WBPaper00060123
- ceh-88: WBPaper00005281; WBPaper00029055; WBPaper00060123
- cep-1: WBPaper00031605
- cest-17: WBPaper00024505
- cfi-1 (AT-rich interactive domain-containing protein cfi-1): WBPaper00005226
- cgh-1 (ATP-dependent RNA helicase cgh-1): WBPaper00004905
- cgr-1: WBPaper00026855
- chat-1: WBPaper00037899
- che-7: WBPaper00034741
- chk-2: WBPaper00004525
- chkr-2: WBPaper00004525
- chn-1: WBPaper00006537; WBPaper00024334
- cho-1: WBPaper00030822
- chs-1: WBPaper00004881
- cht-1: WBPaper00005166
- chup-1 (Cholesterol uptake protein 1): WBPaper00040950
- chw-1: WBPaper00047137
- cid-1: WBPaper00027660
- cisd-1: WBPaper00054223
- cki-1: WBPaper00003201; WBPaper00006027
- cki-2: WBPaper00034720
- cle-1: WBPaper00004615
- clec-38 (C-type lectin domain-containing protein 38): WBPaper00031828
- clec-4: WBPaper00061236
- clec-60: WBPaper00027722
- clh-4: WBPaper00003797
- clk-1: WBPaper00006240
- clk-2: WBPaper00004941
- cln-3.1: WBPaper00027030
- cnb-1: WBPaper00005483; WBPaper00024454
- cng-1: WBPaper00025017
- cng-3: WBPaper00024571
- cnp-2: WBPaper00031989
- cnp-3 (Calcineurin-interacting protein 3): WBPaper00031862
- cnx-1: WBPaper00026928
- cof-2: WBPaper00024680
- cog-1: WBPaper00041778; WBPaper00056194; WBPaper00060123
- coh-1: WBPaper00005937
- col-12: WBPaper00000748; WBPaper00001247; WBPaper00001274; 1 more
- col-13: WBPaper00000748; WBPaper00001247; WBPaper00001274
- col-14 (Cuticle collagen 14;Nematode cuticle collagen N-terminal domain-containing protein): WBPaper00000748; WBPaper00002512
- col-38: WBPaper00044857; WBPaper00053906
- col-41: WBPaper00046492
- col-43: WBPaper00025069
- col-49: WBPaper00044857; WBPaper00053906
- col-63: WBPaper00053906
- coq-8: WBPaper00027036
- cpb-1: WBPaper00004396
- cpi-2: WBPaper00024997; WBPaper00027761
- cpin-1: WBPaper00024997
- cpl-1: WBPaper00005099; WBPaper00027761
- cpr-1: WBPaper00003232; WBPaper00003671
- cpz-1: WBPaper00004821; WBPaper00006379; WBPaper00027761
- crb-3: WBPaper00046449
- crh-2: WBPaper00042262
- crml-1: WBPaper00032941
- crn-1: WBPaper00005978
- crt-1: WBPaper00004858; WBPaper00004880
- csb-1: WBPaper00005346
- csk-1: WBPaper00032904
- csp-1: WBPaper00042142
- csp-2: WBPaper00042142
- csp-3: WBPaper00032164; WBPaper00042142
- csq-1: WBPaper00004468
- csr-1: WBPaper00035270
- cul-2: WBPaper00003829
- cul-4: WBPaper00005912
- cuti-1: WBPaper00033062
- cwn-1: WBPaper00001743; WBPaper00027140; WBPaper00028436
- cwn-2: WBPaper00001743; WBPaper00028436; WBPaper00035405
- cyb-1: WBPaper00035305; WBPaper00051501
- cyb-3: WBPaper00035305
- cye-1: WBPaper00005708
- cyn-16: WBPaper00005232
- cyn-4: WBPaper00024263
- cyn-5: WBPaper00005482
- cyn-8: WBPaper00003528
- cyp-35A3: WBPaper00029387
- cysl-1: WBPaper00040881
- daao-1: WBPaper00040844
- dab-1: WBPaper00006219
- daf-12 (Nuclear hormone receptor HR3;Nuclear hormone receptor family member daf-12): WBPaper00004422; WBPaper00024654
- daf-16: WBPaper00027062; WBPaper00027076; WBPaper00029055; 1 more
- daf-18: WBPaper00026795; WBPaper00027108; WBPaper00041458
- daf-19: WBPaper00029055; WBPaper00037652
- daf-2: WBPaper00040492
- daf-22: WBPaper00032517
- daf-28: WBPaper00005807
- daf-31: WBPaper00045886
- daf-36: WBPaper00027186
- daf-37: WBPaper00041157
- daf-4: WBPaper00024510
- daf-6: WBPaper00025237
- daf-7: WBPaper00002600
- daf-8 (Smad protein daf-8): WBPaper00035610
- daf-9: WBPaper00005054; WBPaper00005086; WBPaper00006519
- dat-1: WBPaper00031346
- daz-1: WBPaper00003942; WBPaper00004290; WBPaper00024625
- dbl-1: WBPaper00003401; WBPaper00003454
- dcs-1: WBPaper00006128
- ddo-1: WBPaper00040844
- ddo-2: WBPaper00040844
- ddo-3: WBPaper00040844; WBPaper00055548
- ddx-23: WBPaper00048898
- deg-3: WBPaper00002167
- del-1: WBPaper00003757; WBPaper00050214; WBPaper00051453
- dgn-1: WBPaper00027321
- dhp-2: WBPaper00004552
- dhs-21: WBPaper00005281; WBPaper00038308
- dhs-23: WBPaper00029387
- die-1: WBPaper00004781; WBPaper00029055; WBPaper00041778
- dif-1: WBPaper00002188
- dig-1: WBPaper00028377
- dim-1: WBPaper00005804
- din-1: WBPaper00005281; WBPaper00024451
- div-1 (DNA polymerase alpha subunit B): WBPaper00054520
- dkf-1: WBPaper00027322
- dkf-2: WBPaper00005281; WBPaper00035080
- dma-1 (LRRCT domain-containing protein): WBPaper00040470
- dmd-3: WBPaper00031953; WBPaper00055982; WBPaper00056551; 1 more
- dmd-9: WBPaper00029055; WBPaper00064718
- dna-2: WBPaper00005745
- dop-1 (Dopamine receptor 1): WBPaper00006180
- dop-2 (Dopamine receptor 2): WBPaper00006180
- dpy-11: WBPaper00005177
- dpy-13: WBPaper00002512
- dpy-22: WBPaper00005281; WBPaper00005632; WBPaper00025050
- dpy-31: WBPaper00024637
- dpy-5: WBPaper00027361
- dpy-7: WBPaper00002512; WBPaper00002736; WBPaper00005815; 1 more
- dre-1: WBPaper00029151
- drh-3: WBPaper00031021; WBPaper00035270
- drr-2: WBPaper00036246
- dsc-4: WBPaper00006232
- dsh-1: WBPaper00040178
- dss-1: WBPaper00031869
- dyb-1: WBPaper00004614
- dyf-11 (TRAF3-interacting protein 1): WBPaper00031375
- dyf-6: WBPaper00027360
- dyn-1: WBPaper00002892; WBPaper00027659
- eaf-1: WBPaper00040146
- eak-7: WBPaper00036472
- eat-20: WBPaper00003907
- eat-4 (Major facilitator superfamily (MFS) profile domain-containing protein;putative vesicular glutamate transporter eat-4): WBPaper00045644
- ech-4: WBPaper00038378
- ect-2: WBPaper00026774
- eff-1: WBPaper00005122; WBPaper00025022; WBPaper00040292
- efl-3: WBPaper00038399
- efn-4: WBPaper00005631
- egl-13: WBPaper00003386; WBPaper00006163; WBPaper00029055; 1 more
- egl-15: WBPaper00005281; WBPaper00013448; WBPaper00024207; 1 more
- egl-17: WBPaper00003579; WBPaper00004362; WBPaper00005841; 1 more
- egl-18: WBPaper00005609; WBPaper00006429; WBPaper00029055; 1 more
- egl-20 (Protein Wnt): WBPaper00027140; WBPaper00028436
- egl-26: WBPaper00005103; WBPaper00025135
- egl-27 (Egg-laying defective protein 27;GATA-type domain-containing protein): WBPaper00003578; WBPaper00046304
- egl-30: WBPaper00006314
- egl-4: WBPaper00004562; WBPaper00005774
- egl-46: WBPaper00006247; WBPaper00053860
- egl-5: WBPaper00001767; WBPaper00003426; WBPaper00029055; 1 more
- ego-1: WBPaper00025208; WBPaper00035270
- ekl-1: WBPaper00035270
- ell-1: WBPaper00040146
- elo-2: WBPaper00005728
- elp-1: WBPaper00032363
- elt-2: WBPaper00003129; WBPaper00029055
- elt-3: WBPaper00003515; WBPaper00029055
- elt-4: WBPaper00006178
- emb-9: WBPaper00002813
- ent-1: WBPaper00024337
- ent-2: WBPaper00024337
- enu-3.1: WBPaper00038105
- eor-1: WBPaper00024373
- eor-2: WBPaper00024373
- epg-8: WBPaper00037833
- epi-1: WBPaper00006014; WBPaper00027758
- eps-8: WBPaper00024614; WBPaper00032244
- erm-1: WBPaper00024233
- ets-10: WBPaper00056939
- ets-4: WBPaper00029055; WBPaper00037624
- ets-5: WBPaper00004512; WBPaper00029055
- evl-20: WBPaper00005256
- exc-5: WBPaper00005032
- exoc-7: WBPaper00040841
- F53F1.4: WBPaper00056939
- F54D5.3: WBPaper00025081
- F54D5.4: WBPaper00025081
- F57A8.1: WBPaper00005281; WBPaper00029055
- faah-1: WBPaper00000023
- famk-1: WBPaper00058593
- far-7: WBPaper00005754; WBPaper00035306
- fasn-1: WBPaper00038364
- fat-3: WBPaper00005757
- fat-5 (Delta(9)-fatty-acid desaturase fat-5): WBPaper00027749
- fat-6: WBPaper00027749
- fat-7: WBPaper00027749
- fax-1: WBPaper00026828; WBPaper00029055
- fbf-1: WBPaper00005265
- fbl-1: WBPaper00024610; WBPaper00026765
- feh-1: WBPaper00005169
- fem-1 (Sex-determining protein fem-1): WBPaper00002504
- fem-3: WBPaper00001053
- fkb-1: WBPaper00041179
- fkb-3: WBPaper00029155; WBPaper00041179
- fkb-4: WBPaper00029155
- fkb-5: WBPaper00029155; WBPaper00041179
- fkb-6: WBPaper00030836; WBPaper00041179
- fkh-10: WBPaper00005730
- fkh-6 (Forkhead transcription factor fkh-6): WBPaper00005730; WBPaper00006485; WBPaper00055988
- fkh-7: WBPaper00005730; WBPaper00042262
- fkh-8: WBPaper00005730
- fkh-9: WBPaper00005730; WBPaper00042262
- flcn-1: WBPaper00042236
- flh-1 (FLYWCH transcription factor 1): WBPaper00032187
- flh-2: WBPaper00032187
- fli-1: WBPaper00030927; WBPaper00031889
- fln-1 (Calponin-homology (CH) domain-containing protein;FiLamiN (actin binding protein) homolog): WBPaper00037051
- fln-2: WBPaper00039984
- flr-1: WBPaper00003219
- flr-4: WBPaper00025117
- fmi-1: WBPaper00037648
- fntb-1: WBPaper00049708
- fog-1 (RRM domain-containing protein): WBPaper00029090
- fog-3: WBPaper00004256; WBPaper00038450
- folr-1: WBPaper00066375
- fos-1 (Transcription factor fos-1): WBPaper00029055; WBPaper00031111; WBPaper00043890
- fox-1: WBPaper00003390
- fozi-1: WBPaper00028855
- fre-1 (NADPH-dependent diflavin oxidoreductase 1): WBPaper00006128
- frm-1: WBPaper00038274
- ftn-1: WBPaper00031227
- ftn-2: WBPaper00031227
- ftt-2: WBPaper00002793
- fut-1: WBPaper00029194
- fut-2: WBPaper00005523
- gad-1: WBPaper00003128
- gap-3: WBPaper00032198
- gar-3: WBPaper00006062
- gck-3 (Germinal center kinase 3): WBPaper00036434
- gcs-1 (Glutamate--cysteine ligase): WBPaper00006024
- gei-8 (Nuclear receptor corepressor 1): WBPaper00042128
- gem-1: WBPaper00005281; WBPaper00032439
- gem-4: WBPaper00006177
- ger-1: WBPaper00027362; WBPaper00029055
- ges-1: WBPaper00001695; WBPaper00002234
- gfi-3: WBPaper00037671
- gla-3: WBPaper00028398
- gld-1: WBPaper00002610
- gld-2: WBPaper00005437
- glf-1: WBPaper00026629; WBPaper00035194
- glh-1: WBPaper00001822
- glo-1: WBPaper00025094
- glp-1: WBPaper00001180; WBPaper00001941
- glt-1: WBPaper00030901
- glt-3: WBPaper00030901
- glt-7: WBPaper00030901
- gly-12: WBPaper00003352
- gly-13: WBPaper00003352
- gly-14: WBPaper00003352
- gly-15: WBPaper00005030
- gly-19: WBPaper00005030
- gly-2: WBPaper00005377
- gmd-2: WBPaper00027362
- gob-1: WBPaper00026837
- gon-1: WBPaper00048391
- gon-14: WBPaper00026963
- gos-28: WBPaper00034768
- gpa-12: WBPaper00006266
- gpa-3: WBPaper00002707
- gpb-1: WBPaper00002525
- gpd-1 (Glyceraldehyde-3-phosphate dehydrogenase 1): WBPaper00001143
- gpd-2: WBPaper00001143; WBPaper00027758
- gpd-3: WBPaper00001143; WBPaper00027758
- gpd-4: WBPaper00001143
- gpla-1 (Bursicon): WBPaper00035174
- grh-1: WBPaper00006017
- grk-2: WBPaper00013467
- grl-26: WBPaper00066976
- gro-1: WBPaper00004884
- gsa-1: WBPaper00002824
- gsk-3: WBPaper00066595
- gsp-2: WBPaper00005980
- gsp-4: WBPaper00005831
- gsr-1: WBPaper00042271
- gst-4: WBPaper00005888
- gstk-1: WBPaper00035091
- gstk-2: WBPaper00035091
- gsto-1: WBPaper00031042
- gvd-1 (Mediator of RNA polymerase II transcription subunit 21): WBPaper00066528
- ham-2: WBPaper00003422
- hbl-1: WBPaper00003392; WBPaper00005909; WBPaper00029055
- hcf-1: WBPaper00032232
- hda-1: WBPaper00005214
- henn-1: WBPaper00041020; WBPaper00041329
- hgrs-1: WBPaper00026641
- hil-1: WBPaper00005366
- him-17: WBPaper00024355
- him-4: WBPaper00002319; WBPaper00061299
- his-71 (Histone H3.3 type 1): WBPaper00028342
- his-72: WBPaper00028342
- hlh-10: WBPaper00004937
- hlh-12: WBPaper00030804
- hlh-13: WBPaper00045923
- hlh-17 (Helix-loop-helix protein 17): WBPaper00026651; WBPaper00031917
- hlh-2: WBPaper00002826
- hlh-25: WBPaper00048624
- hlh-28: WBPaper00029063
- hlh-29: WBPaper00029063; WBPaper00041789
- hlh-3: WBPaper00053860
- hlh-8: WBPaper00003174
- hmg-1.2: WBPaper00003453
- hmr-1 (Cadherin-related hmr-1): WBPaper00005031
- hop-1: WBPaper00005564
- hpk-1: WBPaper00053206
- hpl-2: WBPaper00005176
- hrde-2: WBPaper00059606
- hrg-1: WBPaper00031703; WBPaper00037674
- hrg-3: WBPaper00038456
- hrg-4: WBPaper00036738
- hrpc-1: WBPaper00005281; WBPaper00029055
- hrpr-1: WBPaper00024309
- hse-5: WBPaper00006471
- hsf-1: WBPaper00040870
- hsp-12.6: WBPaper00004387
- hsp-16.20: WBPaper00005740
- hsp-16.21: WBPaper00005740
- hsp-4: WBPaper00027660; WBPaper00056441
- hsp-43: WBPaper00004245
- hsp-6: WBPaper00024269
- hsp-90: WBPaper00024680
- hst-2: WBPaper00006471; WBPaper00024916
- hst-6: WBPaper00006471
- htz-1: WBPaper00032180
- hyl-2: WBPaper00033113
- icd-1: WBPaper00006037
- ida-1: WBPaper00004518; WBPaper00013484
- ifa-1: WBPaper00006137
- ifa-4: WBPaper00006137
- ifb-1: WBPaper00006137; WBPaper00006428
- ifc-2: WBPaper00005492
- ife-1: WBPaper00004940
- ife-2: WBPaper00029088; WBPaper00036364
- ife-4: WBPaper00024654
- iff-1: WBPaper00006466
- iff-2: WBPaper00005281; WBPaper00006466
- iffb-1: WBPaper00028443
- ina-1: WBPaper00002850; WBPaper00030828; WBPaper00057276
- ing-3: WBPaper00032356
- ins-18: WBPaper00004209; WBPaper00004623; WBPaper00041178
- ins-6: WBPaper00004623; WBPaper00038179
- ints-6: WBPaper00028418
- inx-10 (Innexin;Innexin-10): WBPaper00005286
- inx-19 (Innexin-19): WBPaper00029404
- inx-3: WBPaper00005286; WBPaper00005835
- inx-5: WBPaper00005286
- inx-6: WBPaper00005996
- ipgm-1: WBPaper00024424
- ipla-1: WBPaper00031898
- ire-1: WBPaper00024285
- isw-1 (Chromatin-remodeling complex ATPase chain isw-1): WBPaper00027681
- itsn-1 (Intersectin-1;SH3 domain-containing protein): WBPaper00031112; WBPaper00031546
- itx-1: WBPaper00037763
- jnk-1 (Stress-activated protein kinase jnk-1): WBPaper00004889
- jud-4: WBPaper00031371
- jun-1 (BZIP domain-containing protein;Transcription factor jun-1): WBPaper00044399
- kal-1: WBPaper00005138; WBPaper00005236
- kat-1: WBPaper00004234; WBPaper00027085
- kgb-1: WBPaper00046151
- kin-19: WBPaper00037838
- kin-2: WBPaper00001250
- kin-20: WBPaper00024931; WBPaper00059048
- kin-23 (pseudo): WBPaper00003205
- kin-29: WBPaper00005098
- kin-30: WBPaper00003205
- kin-32: WBPaper00005281; WBPaper00031545
- klf-1: WBPaper00032071
- klf-3: WBPaper00033136; WBPaper00039810; WBPaper00042349
- klo-1: WBPaper00037943
- klo-2: WBPaper00037943

Identifier: WBls:0000038
Parent terms: is a L4; part of larva Ce
Child terms with annotated genes: L4.0 larva Ce (1); L4.1 larva Ce (6); L4.2 larva Ce (9); L4.3 larva Ce (10); L4.4 larva Ce (15); L4.5 larva Ce (13); L4.6 larva Ce (10); L4.7 larva Ce (13); L4.8 larva Ce (11); L4.9 larva Ce (11)
